Organism: Mus musculus
Source: Gene Ontology annotations
Aspect: biological process
Evidence codes: IEA electronic annotation; ISO sequence orthology

Genes annotated directly (4):
- Cd47 (CD47 antigen (Rh-related antigen, integrin-associated signal transducer)): involved in, ISO
- Ifng (interferon gamma): involved in, ISO
- Il12rb2 (interleukin 12 receptor, beta 2): involved in, ISO; IEA
- Sirpa (signal-regulatory protein alpha): involved in, ISO

Further genes annotated to more specific terms (7):
Il12a Il12b Il12rb1 Jak2 Plcb1 Stat4 Tyk2

GO term: cellular response to interleukin-12
Any process that results in a change in state or activity of a cell (in terms of movement, secretion, enzyme production, gene expression, etc.) as a result of an interleukin-12 stimulus.
Identifier: GO:0071349
Synonyms: cellular response to IL-12
Parent terms: is a response to interleukin-12; is a cellular response to cytokine stimulus
Child terms with annotated genes: interleukin-12-mediated signaling pathway (8)
